Gene set: eye disease
Species: Homo sapiens
Database: Harmonizome dataset DISEASES Curated Gene-Disease Association Evidence Scores
Description: An eye and adnexa disease that is located_in the eye. (Human Disease Ontology, DOID_5614)
Set type: disease
Association: gene-disease associations by integrating evidence from manual literature curation
Measurement: association by literature curation

Genes (231):
ABCA4, ABCB6, ABHD12, ABHD5, ADAM9, ADGRV1, AGK, AGPS, AIPL1, ALDH1A3, ALMS1, APOE, ARL6, ASB10, ASPM, BCOR, BEST1, BFSP1, BFSP2, BMP4, C1QTNF5, C2, C3, C9, CA4,
CABP4, CACNA1F, CDH23, CDHR1, CEP290, CERKL, CETP, CFAP418, CFB, CFH, CFHR2, CFHR4, CFHR5, CFI, CHM, CHMP4B, CHN1, CIB2, CLRN1, CNGA1, CNGA3, CNGB1, CNGB3, CNNM4, COL11A1,
COL2A1, CRB1, CRX, CRYAA, CRYAB, CRYBA1, CRYBA2, CRYBA4, CRYBB1, CRYBB2, CRYBB3, CRYGB, CRYGC, CRYGD, CRYGS, CST3, CTDP1, CX3CR1, CYP1B1, CYP27A1, DHDDS, DMPK, EBP, ELOVL4, EPG5,
EPHA2, ERCC1, ERCC2, ERCC6, EYS, F13B, FAM161A, FBLN5, FLVCR1, FOXC1, FOXE3, FSCN2, FTL, FYCO1, FZD4, GALK1, GALT, GDF3, GDF6, GFER, GJA1, GJA3, GJA8, GNAT1, GNPAT,
GPR143, GPR179, GRK1, GRM6, GUCA1B, GUCY2D, HARS1, HCCS, HMCN1, HMGB3, HMX1, HSF4, HTRA1, HYCC1, IDH3B, IMPDH1, IMPG2, KCNJ13, KCNV2, KLHL7, LCA5, LIM2, LIPC, LOXL1, LRAT,
LRIT3, LRP5, LTBP2, MAF, MAK, MAP2, MERTK, MFRP, MIP, MVK, MYH9, MYO7A, MYOC, NAA10, NDP, NEK2, NHS, NMNAT1, NR2E3, NRL, NTF4, NYX, OCRL, OPA3, OPTN,
OTX2, PABPN1, PAX6, PCARE, PCDH15, PCYT1A, PDE6A, PDE6B, PDE6G, PDZD7, PEX7, PHYH, PITPNM3, PITX2, PITX3, PRCD, PROM1, PRPF3, PRPF31, PRPF6, PRPF8, PRPH2, RAB28, RAB3GAP2, RARB,
RAX, RAX2, RB1, RBP3, RD3, RDH12, RECQL4, RGR, RHO, RIMS1, RLBP1, ROM1, RP1, RP2, RP9, RPE65, RPGR, RPGRIP1, SAG, SDCCAG8, SEMA4A, SHH, SIX6, SLC16A12, SLC24A1,
SLC33A1, SLC4A4, SLC7A14, SMOC1, SNRNP200, SNX3, SOX2, SPATA7, SRD5A3, STRA6, TBK1, TDRD7, TIMP3, TLR4, TOPORS, TRPM1, TTC8, TTLL5, TULP1, UNC119, USH1C, USH1G, USH2A, VAX1, VCAN,
VIM, VSX2, WDR19, WDR36, WFS1, ZNF513
